Organism: Homo sapiens
Source: Human Protein Atlas (part 2 of 2)

Genes, continued:
- FRMD7: (cell type enhanced, 2.8 nCPM)
- QRICH1: (group enriched, 73.5 nCPM)
- ZNF229 (zinc finger protein 229): (group enriched, 16.5 nCPM)
- ENSG00000258881: (cell type enhanced, 54.5 nCPM)
- SGPL1: (group enriched, 123.1 nCPM)
- WHR1: (cell type enhanced, 19.2 nCPM)
- AGPAT1: (cell type enhanced, 11.3 nCPM)
- THOC3: (cell type enhanced, 111.6 nCPM)
- BCAM: (cell type enhanced, 387.4 nCPM)
- ADAMTS17: (cell type enhanced, 624.0 nCPM)
- PTPN14: (cell type enhanced, 666.4 nCPM)
- BDH1: (cell type enhanced, 69.8 nCPM)
- GAD1: (group enriched, 161.0 nCPM)
- ASF1B: (cell type enhanced, 2.0 nCPM)
- ZNF85: (cell type enhanced, 17.8 nCPM)
- WDR72: (cell type enhanced, 1125.4 nCPM)
- SGK3: (cell type enhanced, 207.2 nCPM)
- SLC17A3: (cell type enriched, 236.3 nCPM)
- ENSG00000254692: (group enriched, 18.7 nCPM)
- ARHGAP23: (group enriched, 87.5 nCPM)
- KLKB1: (group enriched, 75.8 nCPM)
- NPIPB5: (group enriched, 102.7 nCPM)
- SAMD5: (cell type enhanced, 556.6 nCPM)
- KIAA1549: (cell type enhanced, 318.7 nCPM)
- TBL1Y: (cell type enhanced, 57.1 nCPM)
- KANSL1: (group enriched, 550.0 nCPM)
- SLC22A10: (group enriched, 24.0 nCPM)
- SNX30: (cell type enhanced, 266.6 nCPM)
- CALCB: (cell type enhanced, 54.3 nCPM)
- CDKL1: (cell type enhanced, 237.4 nCPM)
- MRM1: (cell type enhanced, 6.9 nCPM)
- RBFOX2: (cell type enhanced, 319.8 nCPM)
- GULP1: (cell type enhanced, 819.5 nCPM)
- DIO1: (group enriched, 81.2 nCPM)
- SRGAP1: (cell type enhanced, 1387.8 nCPM)
- KLHL13: (cell type enhanced, 518.6 nCPM)
- TAPBP: (cell type enhanced, 95.5 nCPM)
- ZNF512: (group enriched, 51.1 nCPM)
- GALNT18: (cell type enhanced, 443.8 nCPM)
- TOX3: (cell type enhanced, 546.1 nCPM)
- ACTR3C: (cell type enhanced, 212.7 nCPM)
- ZBTB7C: (cell type enhanced, 544.1 nCPM)
- MMP13: (cell type enhanced, 2.0 nCPM)
- ZNF697: (cell type enhanced, 61.7 nCPM)
- OGDHL: (cell type enhanced, 130.2 nCPM)
- SYNE2: (cell type enhanced, 2203.1 nCPM)
- CRYL1: (cell type enhanced, 573.0 nCPM)
- CBY3: (group enriched, 3.1 nCPM)
- OR2T35: (group enriched, 2.1 nCPM)
- FAM25C (family with sequence similarity 25 member C): (cell type enhanced, 1.1 nCPM)
- ATOH8: (cell type enhanced, 66.6 nCPM)
- BCAR1: (cell type enhanced, 58.2 nCPM)
- TMEM150C (transmembrane protein 150C): (cell type enhanced, 288.8 nCPM)
- SLC2A6: (cell type enhanced, 6.6 nCPM)
- OR4F15: (group enriched, 1.5 nCPM)
- MED18: (cell type enhanced, 2.8 nCPM)
- SOX2: (cell type enhanced, 4.1 nCPM)
- SLC5A9: (cell type enhanced, 45.5 nCPM)
- MGAT4B: (cell type enhanced, 27.6 nCPM)
- FITM1: (cell type enhanced, 1.1 nCPM)
- ORAI1: (cell type enhanced, 4.2 nCPM)
- CDK3: (group enriched, 12.4 nCPM)
- METTL9: (cell type enhanced, 107.3 nCPM)
- TCF7L1: (cell type enhanced, 593.9 nCPM)
- CTSO: (group enriched, 17.6 nCPM)
- ITIH5: (cell type enhanced, 311.0 nCPM)
- NKAIN4: (cell type enhanced, 45.9 nCPM)
- NUDT4B: (group enriched, 4.1 nCPM)
- PLEKHA6: (cell type enhanced, 565.1 nCPM)
- ZNF365: (group enriched, 34.3 nCPM)
- ARHGAP29: (cell type enhanced, 487.9 nCPM)
- LOX (lysyl oxidase): (cell type enhanced, 68.1 nCPM)
- SLC7A8: (cell type enhanced, 395.7 nCPM)
- GSDMC: (group enriched, 6.0 nCPM)
- CCDC180: (group enriched, 26.1 nCPM)
- SCAMP3: (cell type enhanced, 18.1 nCPM)
- TGFBR3: (cell type enhanced, 1800.2 nCPM)
- NBPF9: (cell type enhanced, 39.5 nCPM)
- CCDC198: (group enriched, 451.0 nCPM)
- KRTAP5-11 (keratin associated protein 5-11): (cell type enhanced, 2.6 nCPM)
- FOXP1: (cell type enhanced, 744.6 nCPM)
- MYOCOS: (cell type enhanced, 39.8 nCPM)
- SLC6A12: (cell type enhanced, 90.7 nCPM)
- MRM2: (group enriched, 9.7 nCPM)
- IQGAP2: (cell type enhanced, 1896.0 nCPM)
- KIF12: (cell type enhanced, 215.2 nCPM)
- RBAK-RBAKDN (RBAK-RBAKDN readthrough): (group enriched, 60.4 nCPM)
- TMEM174: (cell type enriched, 10.8 nCPM)
- KCP: (cell type enhanced, 105.1 nCPM)
- NPNT: (cell type enhanced, 1851.9 nCPM)
- TPCN2: (group enriched, 55.2 nCPM)
- PODXL: (cell type enriched, 2497.9 nCPM)
- TRIM6-TRIM34: (cell type enhanced, 2.1 nCPM)
- ANKS4B: (cell type enriched, 40.7 nCPM)
- HTRA1: (cell type enhanced, 616.6 nCPM)
- MITF: (cell type enhanced, 815.4 nCPM)
- VDR: (cell type enhanced, 210.9 nCPM)
- VPS53: (cell type enhanced, 153.6 nCPM)
- MIOX: (cell type enriched, 498.0 nCPM)
- EIF4E3: (cell type enhanced, 36.4 nCPM)
- SEMA6C: (cell type enhanced, 42.8 nCPM)
- DUSP16: (cell type enhanced, 143.0 nCPM)
- PTPRQ (protein tyrosine phosphatase receptor type Q): (cell type enriched, 9487.7 nCPM)
- TRPC6: (cell type enhanced, 241.3 nCPM)
- HIP1: (cell type enhanced, 870.4 nCPM)
- CNNM2: (cell type enhanced, 1824.0 nCPM)
- MAP3K15: (cell type enhanced, 107.9 nCPM)
- ABCC1: (cell type enhanced, 98.6 nCPM)
- DYNC2H1: (cell type enhanced, 495.3 nCPM)
- GGACT: (cell type enhanced, 41.9 nCPM)
- GLS2: (group enriched, 7.5 nCPM)
- HERC3 (HECT and RLD domain containing E3 ubiquitin protein ligase 3): (group enriched, 75.1 nCPM)
- C1RL (complement C1r subcomponent like): (cell type enhanced, 47.4 nCPM)
- NIPA1 (NIPA magnesium transporter 1): (group enriched, 52.1 nCPM)
- SUGCT: (cell type enhanced, 910.5 nCPM)
- L3MBTL1: (group enriched, 25.2 nCPM)
- EXOSC4: (cell type enhanced, 2.8 nCPM)
- MUC6: (cell type enhanced, 8.6 nCPM)
- SNX29: (cell type enhanced, 1412.4 nCPM)
- IRF6: (group enriched, 39.6 nCPM)
- FAM50B (family with sequence similarity 50 member B): (group enriched, 2.1 nCPM)
- IYD: (cell type enhanced, 99.3 nCPM)
- ZNF345 (zinc finger protein 345): (cell type enhanced, 68.2 nCPM)
- SLC25A48: (cell type enhanced, 177.2 nCPM)
- LRRC66 (leucine rich repeat containing 66): (cell type enhanced, 32.5 nCPM)
- PLPPR1: (group enriched, 344.5 nCPM)
- DHTKD1 (dehydrogenase E1 and transketolase domain containing 1): (cell type enhanced, 180.3 nCPM)
- MSRA: (cell type enhanced, 784.7 nCPM)
- AGAP5: (group enriched, 16.6 nCPM)
- FUT6: (cell type enhanced, 129.1 nCPM)
- EVA1A (eva-1 homolog A, regulator of programmed cell death): (cell type enhanced, 201.0 nCPM)
- COL27A1: (cell type enhanced, 274.9 nCPM)
- AP2A2: (cell type enhanced, 209.0 nCPM)
- LSM14A: (cell type enhanced, 209.1 nCPM)
- P3H2: (cell type enhanced, 1160.5 nCPM)
- TDRD5: (cell type enhanced, 69.7 nCPM)
- ZNF497: (cell type enhanced, 7.5 nCPM)
- FAN1: (group enriched, 52.3 nCPM)
- XYLB (xylulokinase): (cell type enhanced, 249.2 nCPM)
- SERPINA6: (cell type enhanced, 10.1 nCPM)
- GCGR: (group enriched, 55.3 nCPM)
- FTCD: (group enriched, 507.4 nCPM)
- NPIPA7: (cell type enhanced, 1.3 nCPM)
- SAMD1: (cell type enhanced, 10.9 nCPM)
- EDARADD (EDAR associated via death domain): (cell type enhanced, 143.4 nCPM)
- TJP1: (group enriched, 1678.9 nCPM)
- AGPAT5: (cell type enhanced, 104.3 nCPM)
- PADI1: (cell type enhanced, 11.1 nCPM)
- SNX25: (cell type enhanced, 793.1 nCPM)
- ENSG00000272297: (group enriched, 41.7 nCPM)
- CUBN: (group enriched, 2874.4 nCPM)
- PSEN2 (presenilin 2): (group enriched, 8.3 nCPM)
- PPP2R3A: (cell type enhanced, 753.9 nCPM)
- ARSI: (cell type enhanced, 34.7 nCPM)
- EVC: (cell type enhanced, 216.8 nCPM)
- FOXE3 (forkhead box E3): (cell type enhanced, 1.0 nCPM)
- SOST: (cell type enhanced, 11.1 nCPM)
- LONRF1: (cell type enhanced, 86.5 nCPM)
- GLIS1: (cell type enriched, 319.8 nCPM)
- ZNF486: (cell type enhanced, 101.6 nCPM)
- UPB1: (cell type enhanced, 253.1 nCPM)
- TRIM15: (cell type enhanced, 6.9 nCPM)
- CLDN14: (cell type enhanced, 117.7 nCPM)
- KITLG: (cell type enhanced, 272.0 nCPM)
- DCAF15: (cell type enhanced, 10.6 nCPM)
- LARGE1: (cell type enhanced, 2027.4 nCPM)
- SLC14A1 (solute carrier family 14 member 1 (Kidd blood group)): (cell type enhanced, 168.2 nCPM)
- PPFIA4: (group enriched, 169.6 nCPM)
- VARS2: (group enriched, 22.5 nCPM)
- SFXN2: (cell type enhanced, 86.0 nCPM)
- DNAJA3: (cell type enhanced, 27.9 nCPM)
- PCOLCE2: (cell type enhanced, 521.1 nCPM)
- SMAD6: (cell type enhanced, 219.1 nCPM)
- NPHS1: (cell type enriched, 1832.8 nCPM)
- SULT1A1 (sulfotransferase family 1A member 1): (cell type enhanced, 51.6 nCPM)
- SRSF6: (cell type enhanced, 57.6 nCPM)
- MAML1: (cell type enhanced, 38.1 nCPM)
- LRP6: (group enriched, 237.5 nCPM)
- DPY19L2 (dpy-19 like 2): (cell type enhanced, 234.2 nCPM)
- PALM3: (group enriched, 34.6 nCPM)
- ZDHHC6: (cell type enriched, 901.5 nCPM)
- FLT4: (cell type enhanced, 47.2 nCPM)
- A1BG: (cell type enhanced, 7.7 nCPM)
- PRR3: (group enriched, 15.0 nCPM)
- DUSP8: (cell type enhanced, 8.0 nCPM)
- ENSG00000285218: (group enriched, 332.4 nCPM)
- ACSM2A: (group enriched, 2397.3 nCPM)
- PRODH2: (group enriched, 326.1 nCPM)
- MCM8: (cell type enhanced, 19.1 nCPM)
- NOBOX: (cell type enhanced, 2.2 nCPM)
- MAGI2: (cell type enriched, 40893.6 nCPM)
- EGLN1: (cell type enhanced, 94.6 nCPM)
- TM6SF2: (group enriched, 10.3 nCPM)
- CR1: (cell type enhanced, 706.7 nCPM)
- COL19A1: (cell type enhanced, 214.7 nCPM)
- FGF1: (group enriched, 2008.5 nCPM)
- TAP1: (cell type enhanced, 15.7 nCPM)
- SLC22A2 (solute carrier family 22 member 2): (cell type enriched, 111.9 nCPM)
- CTAGE1: (group enriched, 6.7 nCPM)
- TC2N: (cell type enhanced, 111.4 nCPM)
- FBXO17: (cell type enhanced, 113.2 nCPM)
- CATSPERB: (group enriched, 103.2 nCPM)
- SCAND3: (cell type enhanced, 3.9 nCPM)
- AC005726.1: (cell type enriched, 98.7 nCPM)
- ACMSD: (group enriched, 388.4 nCPM)
- LENG9: (cell type enhanced, 5.9 nCPM)
- SLC22A7: (group enriched, 117.9 nCPM)
- ZNF66: (cell type enhanced, 44.1 nCPM)
- BFAR: (cell type enhanced, 49.8 nCPM)
- CCDC148: (cell type enhanced, 501.4 nCPM)
- CYP27B1: (cell type enhanced, 7.2 nCPM)
- ORAI3: (cell type enhanced, 8.5 nCPM)
- APLN: (cell type enhanced, 17.6 nCPM)
- KYAT1: (group enriched, 79.5 nCPM)
- SLC37A4: (cell type enhanced, 30.1 nCPM)
- MGAT5: (cell type enhanced, 1512.5 nCPM)
- EDAR: (cell type enhanced, 21.6 nCPM)
- HHAT: (group enriched, 99.8 nCPM)
- HPS5: (cell type enhanced, 95.2 nCPM)
- RHPN1: (cell type enhanced, 39.9 nCPM)
- NFASC: (cell type enhanced, 1255.9 nCPM)
- FAM220A: (group enriched, 5.5 nCPM)
- ARL17A: (cell type enhanced, 52.0 nCPM)
- SLC35B4: (cell type enhanced, 150.0 nCPM)
- MLXIP: (cell type enhanced, 119.0 nCPM)
- TIMM23B: (cell type enhanced, 315.0 nCPM)
- MYO1E: (cell type enhanced, 1858.6 nCPM)
- PATJ: (cell type enhanced, 1347.0 nCPM)
- OR2T10: (cell type enriched, 26.0 nCPM)
- DCP1B (decapping mRNA 1B): (cell type enhanced, 51.3 nCPM)
- TOPORS: (group enriched, 32.4 nCPM)
- EFHD1: (cell type enhanced, 281.4 nCPM)
- CGNL1: (cell type enhanced, 973.6 nCPM)
- CPEB4: (cell type enhanced, 1600.3 nCPM)
- SLC47A1: (cell type enhanced, 453.8 nCPM)
- AK4: (cell type enhanced, 449.3 nCPM)
- TESK2: (group enriched, 73.7 nCPM)
- WDR27: (group enriched, 138.3 nCPM)
- PTPN9: (cell type enhanced, 211.9 nCPM)
- SLC34A3 (solute carrier family 34 member 3): (cell type enhanced, 23.9 nCPM)
- ST7: (cell type enhanced, 355.5 nCPM)
- TRAM2: (cell type enhanced, 210.1 nCPM)
- PLCH2: (group enriched, 27.8 nCPM)
- ALDH8A1: (cell type enhanced, 81.5 nCPM)
- COBLL1: (cell type enhanced, 2406.5 nCPM)
- ITGA3: (cell type enhanced, 417.1 nCPM)
- TMEM150B: (cell type enhanced, 28.3 nCPM)
- CLEC3A: (cell type enhanced, 9.3 nCPM)
- CTIF: (cell type enhanced, 104.6 nCPM)
- MME (membrane metalloendopeptidase): (cell type enhanced, 2387.7 nCPM)
- SLC19A3: (group enriched, 197.3 nCPM)
- SPACA5 (sperm acrosome associated 5): (cell type enhanced, 1.1 nCPM)
- ZNF727: (group enriched, 28.6 nCPM)
- KLRG2: (cell type enhanced, 109.4 nCPM)
- LAT: (cell type enhanced, 11.4 nCPM)
- PYCR3: (group enriched, 3.1 nCPM)
- RFX1: (cell type enhanced, 34.5 nCPM)
- OR9Q1: (cell type enhanced, 15.0 nCPM)
- CDKL3: (cell type enhanced, 57.0 nCPM)
- DYRK1B: (cell type enhanced, 15.2 nCPM)
- HECW1: (group enriched, 279.1 nCPM)
- NFKBIL1: (cell type enhanced, 9.4 nCPM)
- DMGDH: (cell type enhanced, 229.9 nCPM)
- SLC10A5: (cell type enhanced, 5.7 nCPM)
- GTF2H1: (cell type enhanced, 53.2 nCPM)
- ARL17B: (group enriched, 131.4 nCPM)
- RILP: (cell type enhanced, 10.6 nCPM)
- TENM2: (cell type enhanced, 873.2 nCPM)
- C12orf56: (cell type enhanced, 51.4 nCPM)
- SLC7A7: (cell type enhanced, 178.1 nCPM)
- TTYH3: (cell type enhanced, 121.0 nCPM)
- SERTAD4: (cell type enhanced, 5.3 nCPM)
- ADGRG6: (cell type enhanced, 224.3 nCPM)
- NR3C2: (cell type enhanced, 1221.3 nCPM)
- EXOC3L4: (cell type enhanced, 44.9 nCPM)
- GLDC: (cell type enhanced, 171.0 nCPM)
- STRA6: (cell type enriched, 29.2 nCPM)
- NHERF4: (cell type enhanced, 77.9 nCPM)
- MRPS12: (cell type enhanced, 10.6 nCPM)
- SCARF1: (group enriched, 10.2 nCPM)
- FIGNL2: (cell type enhanced, 43.3 nCPM)
- UACA: (cell type enhanced, 994.7 nCPM)
- MIEF2: (cell type enhanced, 7.6 nCPM)
- LIN52: (cell type enhanced, 333.2 nCPM)
- TMEM217: (cell type enhanced, 8.8 nCPM)
- ME3: (cell type enhanced, 389.8 nCPM)
- RAET1E: (cell type enhanced, 37.9 nCPM)
- ABCA5: (cell type enhanced, 827.6 nCPM)
- AGMAT: (cell type enhanced, 46.0 nCPM)
- GPAT3: (cell type enhanced, 398.2 nCPM)
- VWA7: (group enriched, 2.3 nCPM)
- DOCK5: (cell type enhanced, 2267.7 nCPM)
- SLC7A13: (cell type enriched, 23.3 nCPM)
- TSPAN9: (cell type enhanced, 377.4 nCPM)
- PAPPA2: (cell type enhanced, 348.5 nCPM)
- IL1RAPL2: (cell type enhanced, 425.7 nCPM)
- STON1-GTF2A1L: (cell type enhanced, 65.3 nCPM)
- SLC5A2 (solute carrier family 5 member 2): (group enriched, 140.3 nCPM)
- HNRNPA1L2: (cell type enhanced, 3.4 nCPM)
- CDH6: (cell type enhanced, 418.8 nCPM)
- SPNS1: (group enriched, 21.4 nCPM)
- ITPK1: (group enriched, 64.1 nCPM)
- SMTNL2: (cell type enhanced, 60.1 nCPM)
- USH1C: (cell type enhanced, 141.2 nCPM)
- TMC1 (transmembrane channel like 1): (cell type enhanced, 245.7 nCPM)
- CRIM1: (cell type enhanced, 1935.2 nCPM)
- OR13A1: (cell type enhanced, 1.6 nCPM)
- EEFSEC: (cell type enhanced, 113.6 nCPM)
- GJA3 (gap junction protein alpha 3): (cell type enhanced, 15.2 nCPM)
- PFDN5: (group enriched, 62.2 nCPM)
- RAPGEF3: (cell type enhanced, 190.0 nCPM)
- LRCH4: (cell type enhanced, 20.1 nCPM)
- HDAC8: (group enriched, 287.7 nCPM)
- DDN: (cell type enriched, 117.2 nCPM)
- MYO1B: (cell type enhanced, 772.0 nCPM)
- PMS2: (cell type enhanced, 40.2 nCPM)
- AGAP6: (group enriched, 47.9 nCPM)
- PPP1R16B: (cell type enhanced, 305.6 nCPM)
- SLC3A1: (cell type enhanced, 272.8 nCPM)
- ARHGEF3: (cell type enhanced, 1579.6 nCPM)
- BMERB1: (cell type enhanced, 125.1 nCPM)
- TMEM266: (cell type enhanced, 326.2 nCPM)
- BTC: (cell type enhanced, 52.7 nCPM)
- NECAB1: (cell type enhanced, 454.3 nCPM)
- SRGAP2B (SLIT-ROBO Rho GTPase activating protein 2B): (group enriched, 733.0 nCPM)
- CNTNAP3B: (cell type enhanced, 448.3 nCPM)
- ACOXL: (cell type enhanced, 256.2 nCPM)
- BLID: (cell type enriched, 1.2 nCPM)
- CDR2: (group enriched, 296.1 nCPM)
- CPXM2: (cell type enhanced, 258.1 nCPM)
- ST3GAL6: (cell type enhanced, 1444.3 nCPM)
- SLC25A30: (cell type enhanced, 71.3 nCPM)
- SMCR8: (group enriched, 9.1 nCPM)
- PIK3C2G: (cell type enhanced, 602.3 nCPM)
- ST6GALNAC3: (cell type enhanced, 8623.1 nCPM)
- SLC28A1: (group enriched, 406.1 nCPM)
- KIFC2: (cell type enhanced, 63.5 nCPM)
- TCL1B: (group enriched, 1.9 nCPM)
- ZNF721: (cell type enhanced, 232.7 nCPM)
- MRO: (cell type enhanced, 30.0 nCPM)
- SLC52A2: (cell type enhanced, 9.1 nCPM)
- PCED1B: (cell type enhanced, 631.1 nCPM)
- PDE1A: (cell type enhanced, 1112.0 nCPM)
- PPFIA1: (cell type enhanced, 138.7 nCPM)
- CACNA2D3: (cell type enhanced, 1105.1 nCPM)
- GPX3: (cell type enhanced, 1426.1 nCPM)
- POU5F1: (group enriched, 146.8 nCPM)
- FRY: (cell type enhanced, 1513.5 nCPM)
- IL17RC: (group enriched, 23.8 nCPM)
- ITGAV (integrin subunit alpha V): (cell type enhanced, 947.0 nCPM)
- DYNC1I1: (cell type enhanced, 687.1 nCPM)
- ASS1 (argininosuccinate synthase 1): (cell type enhanced, 453.0 nCPM)
- SYT8: (cell type enhanced, 71.5 nCPM)
- KCNJ16: (group enriched, 1336.5 nCPM)
- POLN: (cell type enhanced, 25.0 nCPM)
- PAPLN: (cell type enhanced, 223.8 nCPM)
- RPS6KA6: (cell type enhanced, 116.8 nCPM)
- C6orf47: (group enriched, 4.4 nCPM)
- FRAS1: (cell type enhanced, 870.9 nCPM)
- ADORA1: (cell type enhanced, 138.9 nCPM)
- TRIM31 (tripartite motif containing 31): (cell type enhanced, 14.0 nCPM)
- PNPLA1: (group enriched, 34.9 nCPM)
- PAQR5: (cell type enhanced, 292.7 nCPM)
- SPOCK1: (cell type enhanced, 2117.2 nCPM)
- CBLB: (cell type enhanced, 2392.1 nCPM)
- ENTREP3: (group enriched, 6.4 nCPM)
- SIAH3: (cell type enhanced, 40.2 nCPM)
- SLC44A4: (cell type enhanced, 53.4 nCPM)
- STK32B: (cell type enhanced, 298.7 nCPM)
- LAMA5: (cell type enhanced, 157.7 nCPM)
- FOXO6: (cell type enhanced, 3.5 nCPM)
- ZNF311: (cell type enhanced, 3.6 nCPM)
- ELFN2: (cell type enriched, 16.0 nCPM)
- SVOPL: (cell type enhanced, 90.9 nCPM)
- SPOCK2: (cell type enhanced, 501.7 nCPM)
- DIXDC1: (cell type enhanced, 235.5 nCPM)
- GOLGA8N: (cell type enhanced, 12.6 nCPM)
- TCF19: (cell type enhanced, 6.2 nCPM)
- PCDHB16 (protocadherin beta 16): (cell type enhanced, 1.3 nCPM)
- SMCO3: (group enriched, 11.4 nCPM)
- ADGRL1: (cell type enhanced, 20.6 nCPM)
- PHYHIP (phytanoyl-CoA 2-hydroxylase interacting protein): (cell type enhanced, 111.8 nCPM)
- PVR (PVR cell adhesion molecule): (cell type enhanced, 48.0 nCPM)
- RDH8: (group enriched, 51.9 nCPM)
- ATAT1: (cell type enhanced, 19.7 nCPM)
- SHH: (cell type enhanced, 25.7 nCPM)
- CTDSPL: (cell type enhanced, 1302.4 nCPM)
- OR2T2: (cell type enriched, 11.7 nCPM)
- UGT2B7: (cell type enhanced, 555.6 nCPM)
- CCR6: (cell type enhanced, 2.6 nCPM)
- ITGB8: (cell type enhanced, 1445.4 nCPM)
- KLHL42: (cell type enhanced, 260.7 nCPM)
- GPC4: (cell type enhanced, 155.6 nCPM)
- GBA1: (cell type enhanced, 16.4 nCPM)
- GGT1: (cell type enhanced, 128.8 nCPM)
- CLTRN: (group enriched, 53.2 nCPM)
- LMX1B: (group enriched, 268.7 nCPM)
- WT1: (cell type enhanced, 814.3 nCPM)
- PTPRD: (group enriched, 2179.7 nCPM)
- CYP24A1: (cell type enhanced, 87.7 nCPM)
- ENSG00000283809: (cell type enhanced, 6.0 nCPM)
- NOX5 (NADPH oxidase 5): (cell type enhanced, 4.4 nCPM)
- H2AC25: (cell type enhanced, 2.7 nCPM)
- TCF20: (cell type enhanced, 126.6 nCPM)
- BICC1 (BicC family RNA binding protein 1): (cell type enhanced, 1981.2 nCPM)
- IP6K3: (group enriched, 48.5 nCPM)
- PIP4K2B: (group enriched, 39.5 nCPM)
- TPCN1: (cell type enhanced, 486.8 nCPM)
- LRP2: (cell type enriched, 1481.7 nCPM)
- DDX51: (group enriched, 10.6 nCPM)
- MTMR10: (group enriched, 142.9 nCPM)
- SLC9A3: (group enriched, 135.2 nCPM)
- SFMBT2: (cell type enhanced, 1000.7 nCPM)
- EFCAB13: (cell type enhanced, 268.9 nCPM)
- DNM1: (cell type enhanced, 141.6 nCPM)
- PHRF1: (cell type enhanced, 32.1 nCPM)
- PCK2: (cell type enhanced, 41.0 nCPM)
- MICB: (cell type enhanced, 1.6 nCPM)
- HS3ST6: (cell type enriched, 10.4 nCPM)
- OR2T6: (cell type enriched, 5.7 nCPM)
- KAT6B: (group enriched, 244.1 nCPM)
- PRKAG1: (group enriched, 32.0 nCPM)
- PLG: (group enriched, 318.4 nCPM)
- HOXD9: (cell type enhanced, 49.2 nCPM)
- B3GALNT2: (cell type enhanced, 67.9 nCPM)
- BX004987.1: (cell type enhanced, 1.6 nCPM)
- ATP10A: (cell type enriched, 2438.8 nCPM)
- C8orf58: (cell type enhanced, 25.6 nCPM)
- TRIM27: (cell type enhanced, 38.2 nCPM)
- MRPS5: (cell type enhanced, 83.6 nCPM)
- GYS2 (glycogen synthase 2): (cell type enhanced, 2.3 nCPM)
- FREM1: (cell type enhanced, 529.0 nCPM)
- ALDH1L1 (aldehyde dehydrogenase 1 family member L1): (cell type enhanced, 316.1 nCPM)
- SEMA5A: (cell type enhanced, 2208.0 nCPM)
- PARD6G: (cell type enhanced, 333.5 nCPM)
- TMC4: (cell type enhanced, 66.8 nCPM)
- TLCD2: (cell type enhanced, 10.9 nCPM)
- CNTNAP4: (cell type enhanced, 2.2 nCPM)
- TMEM238L: (group enriched, 20.1 nCPM)
- CHI3L1: (cell type enhanced, 152.5 nCPM)
- NANOG: (group enriched, 3.3 nCPM)
- FAT1: (cell type enhanced, 523.9 nCPM)
- OR56A1 (olfactory receptor family 56 subfamily A member 1): (cell type enhanced, 1.3 nCPM)
- SLC16A4: (cell type enhanced, 125.7 nCPM)
- ZNF780B: (group enriched, 138.1 nCPM)
- GP6: (group enriched, 12.8 nCPM)
- PTP4A3: (cell type enhanced, 11.1 nCPM)
- MRPL45: (cell type enhanced, 33.1 nCPM)
- PTGFR: (cell type enhanced, 79.3 nCPM)
- FMO1: (cell type enhanced, 89.5 nCPM)
- CALB1: (cell type enhanced, 244.1 nCPM)
- TACR3: (group enriched, 90.9 nCPM)
- CLEC16A: (cell type enhanced, 588.2 nCPM)
- CLEC18C: (group enriched, 30.6 nCPM)
- SERPINF2: (cell type enriched, 107.8 nCPM)
- ALPK2: (group enriched, 223.6 nCPM)
- TBC1D9: (cell type enhanced, 489.9 nCPM)
- NAGLU: (group enriched, 40.6 nCPM)
- ABO: (group enriched, 112.5 nCPM)
- CLK2: (cell type enhanced, 25.4 nCPM)
- MUTYH: (cell type enhanced, 10.1 nCPM)
- NPAS3: (cell type enhanced, 4480.6 nCPM)
- ATP6V0A4 (ATPase H+ transporting V0 subunit a4): (cell type enhanced, 560.6 nCPM)
- HLA-DOA: (cell type enhanced, 4.6 nCPM)
- MAML2: (cell type enhanced, 2700.3 nCPM)
- POLR2A: (cell type enhanced, 71.4 nCPM)
- THSD7A: (cell type enhanced, 2271.3 nCPM)
- ACE2 (angiotensin converting enzyme 2): (cell type enhanced, 54.4 nCPM)
- CPNE6: (cell type enhanced, 25.6 nCPM)
- ENAM: (cell type enhanced, 9.6 nCPM)
- TANC1: (cell type enhanced, 807.6 nCPM)
- CNPY1: (cell type enhanced, 1.3 nCPM)
- FAM89A: (cell type enhanced, 154.3 nCPM)
- LGSN (lengsin, lens protein with glutamine synthetase domain): (cell type enhanced, 12.6 nCPM)
- TMEM102: (cell type enhanced, 3.3 nCPM)
- HSPA1L: (cell type enhanced, 1.5 nCPM)
- ARRDC4 (arrestin domain containing 4): (cell type enhanced, 243.4 nCPM)
- ANKRD45: (cell type enhanced, 4.8 nCPM)
- GPRASP3 (G protein-coupled receptor associated sorting protein family member 3): (group enriched, 20.1 nCPM)
- MTARC2: (cell type enhanced, 227.7 nCPM)
- MDC1: (cell type enhanced, 21.8 nCPM)
- PAH: (cell type enhanced, 434.8 nCPM)
- PTGER3: (cell type enhanced, 1008.5 nCPM)
- SLC9C1: (cell type enhanced, 67.1 nCPM)
- IKZF2: (cell type enhanced, 387.9 nCPM)
- SLC23A1: (cell type enhanced, 13.8 nCPM)
- RPS6KA1: (cell type enhanced, 33.8 nCPM)
- GPC5: (cell type enhanced, 2588.9 nCPM)
- SLC27A2: (cell type enhanced, 233.3 nCPM)
- CLCN5: (cell type enhanced, 453.3 nCPM)
- CLCNKB: (group enriched, 204.1 nCPM)
- SLC16A12: (group enriched, 1235.4 nCPM)
- OR6C2 (olfactory receptor family 6 subfamily C member 2): (cell type enhanced, 2.0 nCPM)
- NAP1L4: (cell type enhanced, 239.4 nCPM)
- SLC17A1 (solute carrier family 17 member 1): (cell type enriched, 1149.7 nCPM)
- AGAP9: (cell type enhanced, 51.1 nCPM)
- ZBTB4: (group enriched, 94.2 nCPM)
- TPTEP2-CSNK1E: (cell type enhanced, 159.8 nCPM)
- RYR3: (cell type enhanced, 1227.5 nCPM)
- NEU1: (cell type enhanced, 15.3 nCPM)
- NPIPB13 (nuclear pore complex interacting protein family, member B13): (cell type enhanced, 24.0 nCPM)
- FAM180A: (group enriched, 126.5 nCPM)
- MROH6: (cell type enhanced, 7.8 nCPM)
- NAPEPLD: (cell type enhanced, 258.6 nCPM)
- ASNS: (cell type enhanced, 17.3 nCPM)
- SPIN4: (group enriched, 5.9 nCPM)
- CPEB1: (cell type enhanced, 44.7 nCPM)
- ZNF99: (cell type enhanced, 12.0 nCPM)
- PADI3: (group enriched, 17.3 nCPM)
- TNFRSF14: (cell type enhanced, 92.7 nCPM)
- PYURF: (group enriched, 10.0 nCPM)
- SRD5A3: (group enriched, 14.4 nCPM)
- DNAAF9: (cell type enhanced, 653.4 nCPM)
- GCNT2: (group enriched, 445.5 nCPM)
- DUSP14: (cell type enhanced, 7.2 nCPM)
- BDP1 (BDP1 general transcription factor IIIB subunit): (cell type enhanced, 197.3 nCPM)
- LRCH1: (cell type enhanced, 743.6 nCPM)
- SLC5A10 (solute carrier family 5 member 10): (cell type enhanced, 171.9 nCPM)
- IGSF3: (cell type enhanced, 118.5 nCPM)
- STARD8: (cell type enhanced, 28.0 nCPM)
- PDXDC1: (cell type enhanced, 194.9 nCPM)
- KRIT1: (group enriched, 119.6 nCPM)
- SYNCRIP: (group enriched, 54.1 nCPM)
- CLEC18B: (group enriched, 20.2 nCPM)
- PANK1 (pantothenate kinase 1): (cell type enhanced, 96.4 nCPM)
- TCF24: (group enriched, 65.3 nCPM)
- FXYD3: (cell type enhanced, 80.6 nCPM)
- ARHGAP17: (cell type enhanced, 74.3 nCPM)
- SH3RF1: (cell type enhanced, 847.1 nCPM)
- USP46: (cell type enhanced, 305.8 nCPM)
- RNPC3: (cell type enhanced, 624.0 nCPM)
- LRRC75B: (cell type enhanced, 53.5 nCPM)
- HILPDA: (cell type enhanced, 10.6 nCPM)
- SLC34A1: (cell type enriched, 181.7 nCPM)
- NRL (neural retina leucine zipper): (group enriched, 12.5 nCPM)
- MOSMO: (group enriched, 94.7 nCPM)
- PDZK1: (group enriched, 390.5 nCPM)
- RNF187: (cell type enhanced, 17.3 nCPM)
- DHRS11: (cell type enhanced, 8.6 nCPM)
- SOCS5: (group enriched, 51.4 nCPM)
- CLDN16: (group enriched, 89.9 nCPM)
- SULT1C4: (cell type enhanced, 63.0 nCPM)
- ENSG00000269547: (cell type enhanced, 11.3 nCPM)
- SYNPO (synaptopodin): (cell type enhanced, 144.0 nCPM)
- AJAP1: (cell type enhanced, 55.6 nCPM)
- ARRDC1: (cell type enhanced, 57.1 nCPM)
- TNS1: (cell type enhanced, 679.9 nCPM)
- RAB13 (RAB13, member RAS oncogene family): (cell type enhanced, 25.7 nCPM)
- PARD3: (cell type enhanced, 2848.1 nCPM)
- ACSM2B: (group enriched, 2116.1 nCPM)
- CERS6: (cell type enhanced, 1192.2 nCPM)
- TBC1D19: (cell type enhanced, 273.2 nCPM)
- ABHD6: (cell type enhanced, 158.7 nCPM)
- EXPH5: (cell type enhanced, 908.0 nCPM)
- SHISA3: (cell type enhanced, 17.6 nCPM)
- MROH2A: (cell type enhanced, 10.8 nCPM)
- SEC16B: (cell type enriched, 76.8 nCPM)
- CEP63: (cell type enhanced, 54.9 nCPM)
- ANAPC10 (anaphase promoting complex subunit 10): (cell type enhanced, 105.7 nCPM)
- MUC4: (cell type enhanced, 42.3 nCPM)
- KLF13: (cell type enhanced, 96.2 nCPM)
- ARHGEF25: (cell type enhanced, 3.4 nCPM)
- MTARC1: (cell type enhanced, 30.5 nCPM)
- BICDL1: (cell type enhanced, 563.6 nCPM)
- GALNT9 (polypeptide N-acetylgalactosaminyltransferase 9): (group enriched, 30.0 nCPM)
- ZNF251: (group enriched, 79.0 nCPM)
- LSMEM1: (cell type enhanced, 9.8 nCPM)
- APBA1: (cell type enhanced, 203.9 nCPM)
- TCF21: (cell type enhanced, 124.7 nCPM)
- KLLN: (cell type enhanced, 1.1 nCPM)
- MRPS6: (group enriched, 485.4 nCPM)
- VTI1A: (cell type enriched, 3174.9 nCPM)
- IQSEC3: (group enriched, 32.2 nCPM)
- INTS12: (cell type enhanced, 703.3 nCPM)
- HIGD1C: (group enriched, 3.8 nCPM)
- PANK4: (cell type enhanced, 5.4 nCPM)
- GSTT2B: (cell type enhanced, 6.8 nCPM)
- PCDHB14: (group enriched, 4.1 nCPM)
- SH3BP2: (cell type enhanced, 169.8 nCPM)
- UTP4: (cell type enhanced, 76.5 nCPM)
- DLG5: (cell type enhanced, 243.4 nCPM)
- ARMCX5: (group enriched, 6.5 nCPM)
- ZNF836: (cell type enhanced, 8.8 nCPM)
- INO80D: (group enriched, 139.7 nCPM)
- TMEM213: (group enriched, 316.0 nCPM)
- ARHGAP6: (cell type enhanced, 2375.4 nCPM)
- NAIP: (group enriched, 167.2 nCPM)
- PLCG2: (group enriched, 539.4 nCPM)
- NPIPB3: (cell type enhanced, 11.6 nCPM)
- OR2T29: (cell type enriched, 3.0 nCPM)
- AFM: (group enriched, 123.2 nCPM)
- MAP6: (cell type enhanced, 258.9 nCPM)
- GTF2IRD2: (group enriched, 52.0 nCPM)
- ADAMTS13: (cell type enhanced, 10.7 nCPM)
- ZYG11A: (group enriched, 108.0 nCPM)
- UMOD: (cell type enriched, 1187.8 nCPM)
- MYO3B: (cell type enhanced, 436.1 nCPM)
- FBXO21: (cell type enhanced, 494.5 nCPM)
- UNC5CL: (cell type enhanced, 40.1 nCPM)
- ENSG00000251357: (cell type enhanced, 6.2 nCPM)
- C1QL1: (cell type enhanced, 74.3 nCPM)
- ARSF (arylsulfatase F): (cell type enhanced, 38.3 nCPM)
- KCNJ1: (group enriched, 235.2 nCPM)
- MYMK: (cell type enhanced, 1.8 nCPM)
- CALHM5: (cell type enhanced, 23.0 nCPM)
- PDCD6: (cell type enhanced, 56.3 nCPM)
- SYT9: (cell type enhanced, 110.7 nCPM)
- SESN2: (cell type enriched, 47.1 nCPM)
- CPNE8: (cell type enhanced, 864.4 nCPM)
- EFNA5: (cell type enhanced, 1532.3 nCPM)
- ARHGAP11B: (group enriched, 9.3 nCPM)
- SACK1H: (group enriched, 21.7 nCPM)
- PPARA: (cell type enhanced, 571.0 nCPM)
- ZSCAN4: (cell type enhanced, 1.8 nCPM)
- TYRO3: (cell type enriched, 442.6 nCPM)
- NPIPA9: (cell type enhanced, 2.3 nCPM)
- NPY1R (neuropeptide Y receptor Y1): (cell type enhanced, 92.2 nCPM)
- FHOD3: (cell type enhanced, 1045.1 nCPM)
- LIX1: (cell type enhanced, 37.2 nCPM)
- ITPR1: (cell type enhanced, 893.4 nCPM)
- RCAN1: (cell type enhanced, 114.6 nCPM)
- ICA1: (cell type enhanced, 582.3 nCPM)
- NBPF19: (group enriched, 95.0 nCPM)
- ENSG00000285085: (cell type enhanced, 1.3 nCPM)
- TMEM101: (group enriched, 254.2 nCPM)
- KCTD11 (potassium channel tetramerization domain containing 11): (cell type enhanced, 5.3 nCPM)
- ARHGAP28 (Rho GTPase activating protein 28): (cell type enhanced, 1005.6 nCPM)
- KCNJ10: (cell type enhanced, 44.2 nCPM)
- NKD2: (cell type enhanced, 2.3 nCPM)
- ADAMTS9: (cell type enhanced, 1242.5 nCPM)
- TRIM10: (cell type enhanced, 4.2 nCPM)
- ENPP6: (group enriched, 118.1 nCPM)
- HCN3: (cell type enhanced, 6.2 nCPM)
- TMEM178A: (cell type enhanced, 160.5 nCPM)
- BORCS5: (group enriched, 73.0 nCPM)
- FGF13: (cell type enhanced, 938.3 nCPM)
- TRIM50: (group enriched, 106.4 nCPM)
- VPS11: (cell type enhanced, 8.8 nCPM)
- PTPA: (cell type enhanced, 28.7 nCPM)
- LENG8: (cell type enhanced, 208.0 nCPM)
- HOXA3 (homeobox A3): (cell type enhanced, 62.5 nCPM)
- OOSP1: (cell type enhanced, 4.7 nCPM)
- KCNC3: (cell type enhanced, 61.5 nCPM)
- NLRP14: (cell type enhanced, 7.0 nCPM)
- KLHL29: (cell type enhanced, 1938.3 nCPM)
- C2: (cell type enhanced, 11.6 nCPM)
- ARSB: (cell type enhanced, 232.8 nCPM)
- SLC22A24 (solute carrier family 22 member 24): (cell type enriched, 76.0 nCPM)
- HERC2: (cell type enhanced, 244.9 nCPM)
- SORCS1: (cell type enhanced, 1015.7 nCPM)
- ZFTRAF1: (group enriched, 34.2 nCPM)
- WNT7B: (cell type enhanced, 39.6 nCPM)
- SEMA3G: (cell type enhanced, 54.5 nCPM)
- HOXC4: (group enriched, 32.8 nCPM)
- SLC5A12: (cell type enhanced, 1239.1 nCPM)

Gene class: Elevated expression in Renal nephron cells (cell type group)
